Set: MP_INCREASED_KLRG1_POSITIVE_T_HELPER_CELL_NUMBER
Species: Mus musculus
Database: MSigDB 2026.2.Mm, Mammalian Phenotype Ontology
Description: increase in the number of CD4-positive alpha-beta T-helper cells expressing KLRG1, a marker associated with activation
Exact source: MP:0013775

Members (5):
- Dph6 (diphthamine biosynthesis 6)
- Arpc1b (actin related protein 2/3 complex, subunit 1B)
- Zfp616 (zinc finger protein 616)
- Cog6 (component of oligomeric golgi complex 6)
- Sik3 (SIK family kinase 3)
